# Guanabenz acetate

Organism: Homo sapiens
Source: DSigDB
Evidence: approved drug, PubChem bioassay activity

Targets (8):
- ABCB1 (ATP binding cassette subfamily B member 1)
- ADRA2A (adrenoceptor alpha 2A)
- ADRA2B (adrenoceptor alpha 2B)
- ADRA2C (adrenoceptor alpha 2C)
- CHRM1 (cholinergic receptor muscarinic 1)
- CHRM5 (cholinergic receptor muscarinic 5)
- KCNH2 (potassium voltage-gated channel subfamily H member 2): Potency 1.4125 uM
- TAAR1 (trace amine associated receptor 1)
